GO term: D-aspartate oxidase activity
Species: Xenopus tropicalis
Database: Gene Ontology annotations
Description: Catalysis of the reaction: D-aspartate + H2O + O2 = H2O2 + NH4+ + oxaloacetate.
Identifier: GO:0008445
Parent terms: is a D-amino-acid oxidase activity
Aspect: molecular function
Evidence codes: IBA biological aspect of ancestor; IEA electronic annotation

Genes annotated directly (1):
- ddo (D-aspartate oxidase): enables, IEA; IBA
